Organism: Saccharomyces cerevisiae S288C
Source: Gene Ontology annotations
Aspect: biological process
Evidence codes: IBA biological aspect of ancestor

Genes annotated directly (1):
- TUB4 (gamma-tubulin): involved in, IBA

Further genes annotated to more specific terms (4):
- CDC14 (phosphoprotein phosphatase CDC14)
- CDC15 (serine/threonine protein kinase CDC15)
- CDC5 (polo kinase CDC5)
- SPS1 (putative serine/threonine protein kinase SPS1)

GO term: meiotic spindle organization
A process that is carried out at the cellular level which results in the assembly, arrangement of constituent parts, or disassembly of the microtubule spindle during a meiotic cell cycle.
Identifier: GO:0000212
Synonyms: meiotic spindle organisation; spindle organization during meiosis
Parent terms: is a spindle organization; is a meiotic cell cycle process
Child terms with annotated genes: meiotic spindle disassembly (3); meiotic spindle assembly (1)
